aspiration
Mus musculus, Mouse Genome Informatics, Mammalian Phenotype annotations of single-gene genotypes

inspiration into the airways of fluid or any foreign material

Identifier: MP:0002296
Parent terms: is a abnormal respiratory mechanics

Genes whose perturbation gives this phenotype (1):
- Dhcr7 (7-dehydrocholesterol reductase): Dhcr7<tm1Fdp>/Dhcr7<tm1Fdp> PMID:11230174
